# RP11-290F20.2

Organism: Homo sapiens
Source: miEAA, NPInter mature

microRNAs (1):
hsa-miR-106a-3p
